ZNF248 (zinc finger protein 248)
Homo sapiens, ChEA3 tissue library, colon

Content: genes co-expressed with the factor in samples of this tissue

Co-expressed genes (300):
MTERF2 KCTD7 RP11-541E12.1 RBM14-RBM4 ZNF235 SUPT20HL2 PROCA1 RFESD CORO6 AC037459.4 EIF4BP9 TEC KANSL1L RPL37AP1 HIGD2B HAPLN2 SDR42E2 NKAPL WDR86 SH3BGR RP11-174O3.3 ZNF324B SPMAP2L RP1-313L4.4 CIMIP2B
PMS2P2 U91328.2 ZBED8 C5orf34 ADHFE1 RP11-97C18.1 RP11-195F19.5 NLRP14 ABHD17AP6 AKAP10 RAP2CP1 RIBC2 CCNH ADRB2 DEMA1 UBE2F-SCLY RP11-211N8.3 CYB5D2 RP11-729L2.2 FDXACB1 SNAP47 ZNF528 HNRNPA1P36 STYXL1 NUDT13
GASK1A DENND6A RP11-211G3.2 FRG2C FMC1 FAR2P3 RP11-290H9.2 EFCAB13 AC069368.3 ZBED8L ZNF570 C16orf86 HSPB7 ZBTB16 HOXA2 SHF CTD-2135J3.4 RP11-209A2.1 MEIS1 UST STAG3L1 CLHC1 ZKSCAN8P1 LINC02693 RP11-846F4.6
NGF ABHD5 C9orf43 FHL5 AC009487.6 ZNF595 TMEM200B PABPC5 SPMIP6 RNF13 MEF2A H2BC20P PNCK LNP1 RUFY1 FBXL4 PRR3 MROH8 LDB3 COL24A1 ZNF540 HAND2 BEX4 ZNF728 PDHX
RELL1 ZDHHC17 ADPRM CHRDL1 RP11-51L5.7 CETN3 AGTR1 JPH2 ZNF721 COL8A2 CBR4 ELP6 SYN3 CTD-2554C21.1 THUMPD2 CNR1 DNAAF19 WDR74 MAMDC2 LIMS3 KCNAB3 ETV2 HELQ USP42 FHL3
TMEM17 CCDC142 CHUK HPF1 ZNF638 ZNF805 ZC2HC1A TENT5B METTL1 USP45 RSRC2 ZNF343 FBXO38 SLC25A41 HDAC4 WDR35 CMC4 C2orf42 TPTE2P5 GPRASP2 NHEJ1 HELZ EP400P1 CCDC7 HES1
BCL7B GPHRB SEMA6C EXTL1 FAM76A H3-7 NTMT1 APLF DZIP1L ZNF250 DIP2C HNRNPLL LYSMD4 RPS6KC1 RRP8 TMUB2 KLHDC8B COQ7 SLMAP TGDS ULK2 ITGB1BP2 RIN2 PTGIS FOXO3B
LNPEP REEP1 PTBP2 PANK2 DNM1P47 KHDRBS3 CRYBG3 PPP4R3B DCAF10 RNF150 RERG HNRNPKP4 CCDC163 LIN37 YPEL4 OSER1 RAB4B-EGLN2 CRY2 CTD-2410N18.5 RCOR3 ADCY5 C18ORF21 SKIC3 EMILIN3 ANGEL2
DTWD1 ZNF772 IL23A TMEM60 RICTOR NUDT18 BARD1 CTD-3092A11.1 QRICH1 CEP295NL TADA1 KIAA0825 CEP170P1 ANKRD26 KLF9 ZNF449 CITED4 RP11-89K11.1 EPM2A PDE8B TACR2 KLHL35 SLIT2 PCDHGC4 ACVR2A
RPS10P3 ZNF566 IWS1 CPLANE1 PHOSPHO2 OSR1 LMO3 PIAS3 PARP16 RP11-452D2.2 ZNF441 MAB21L2 THAP8 NIPSNAP3B ARHGAP10 ZNF821 PTCHD1 MTHFR PPP1R12A ARB2A FERRY3 UBXN10 VCPKMT SLU7 BLTP3A
TMEM216 ZNF586 KLF15 AC129778.2 AC010646.3 ZNF875 ASH2L TSSK6 EID2B CCDC66 UBAP2 ATRIP NOL3 ZNF160 POP4 ANKRD49 MDGA1 FBXO3 ALG13 BORCS6 KLHL42 HEMK2 PTGER3 ANGPTL1 KATNAL1
BRSK2 PDZRN3 C22orf39 SAXO6 SCN7A CDC5L PCMTD1 CENPC NIF3L1 DCUN1D4 RP11-143N13.4 BPI RP11-1023L17.1 DAAM1 FBXO32 ARHGEF26 DEFB130A RP11-1236K1.1 EHBP1 RP11-514O12.4 HSPA12A DOLPP1 COQ10B SORBS1 STXBP5L
